# intraciliary transport particle

Organism: Xenopus tropicalis
Source: Gene Ontology annotations
Aspect: cellular component
Evidence codes: IBA biological aspect of ancestor; IEA electronic annotation

A nonmembrane-bound oligomeric protein complex that participates in bidirectional transport of molecules (cargo) along axonemal microtubules.

Genes annotated directly (4):
- ift140 (intraflagellar transport 140): part of, IEA
- ift172 (intraflagellar transport 172): part of, IEA
- ift20 (intraflagellar transport 20): part of, IBA
- wdr19 (WD repeat domain 19): part of, IEA

Further genes annotated to more specific terms (19):
ift122, ift22, ift25, ift27, ift38, ift43, ift46, ift52, ift56, ift57, ift70a, ift74, ift80, ift81, ift88, itf54, ttc21a, ttc21b, wdr35

Identifier: GO:0030990
Synonyms: intraflagellar transport complex; intraflagellar transport particle
Parent terms: is a protein-containing complex
Child terms with annotated genes: intraciliary transport particle A (7); intraciliary transport particle B (16)
